Organism: Mus musculus
Source: Alliance of Genome Resources disease annotations
Evidence codes: IEA electronic annotation

Associated genes (1):
- Ttc8 (tetratricopeptide repeat domain 8): implicated via orthology, IEA based on TTC8 (Hsa)

Disease: retinitis pigmentosa 51
A retinitis pigmentosa that has material basis in mutation in the TTC8 gene on chromosome 14q31.
Identifier: DOID:0110398
Synonyms: RP51
Parent terms: is a retinitis pigmentosa
